Organism: Macaca mulatta
Source: Gene Ontology annotations
Aspect: molecular function
Evidence codes: IEA electronic annotation

Genes annotated directly (1):
- SLC15A1 (solute carrier family 15 member 1): enables, IEA

Further genes annotated to more specific terms (7):
- SLC25A39 (solute carrier family 25 member 39)
- SLC13A3 (solute carrier family 13 member 3)
- ABCC1 (ATP binding cassette subfamily C member 1)
- ABCC4 (ATP binding cassette subfamily C member 4)
- GJA1 (gap junction protein alpha 1)
- ABCC5 (ATP binding cassette subfamily C member 5)
- SLC25A40 (solute carrier family 25 member 40)

GO term: tripeptide transmembrane transporter activity
Enables the transfer of a tripeptide, a compound containing three amino acids linked together by peptide bonds, from one side of a membrane to the other.
Identifier: GO:0042937
Parent terms: is a oligopeptide transmembrane transporter activity
Child terms with annotated genes: glutathione transmembrane transporter activity (7)
